# GGPP absent from cell

Organism: Schizosaccharomyces pombe
Source: PomBase single-locus phenotype annotations

A cell phenotype observed in the vegetative growth phase of the life cycle in which the amount of all-trans-geranylgeranyl diphosphate (GGPP) measured in a cell is too low to detect.

Genes whose perturbation gives this phenotype (1):
- spo9 (ER farnesyl pyrophosphate synthetase Erg20): spo9delta (deletion, Substance quantification) PMID:23145048

Identifier: FYPO:0002314
Synonyms: 2-trans,6-trans,10-trans-geranylgeranyl diphosphate absent from cell; all-trans-geranylgeranyl diphosphate absent from cell; all-trans-geranylgeranyl pyrophosphate absent from cell; GGPP absent from cell during vegetative growth
Parent terms: is a substance absent from cell during vegetative growth; is a decreased cellular GGPP level
